CAMK4
Homo sapiens, Harmonizome dataset Kinase Library Serine Threonine Kinome Atlas

calcium/calmodulin-dependent protein kinase IV. The product of this gene belongs to the serine/threonine protein kinase family, and to the Ca(2+)/calmodulin-dependent protein kinase subfamily. This enzyme is a multifunctional serine/threonine protein kinase with limited tissue distribution, that has been implicated in transcriptional regulation in lymphocytes, neurons and male germ cells. [provided by RefSeq, Jul 2008] (NCBI Entrez Gene Database, 814)

Set type: kinase
Association: substrate-kinase associations from high-thorughput phosphoproteomics data
Measurement: protein phosphorylation by PSPA

Genes (100):
SPEG, RIPOR2, ZBTB44, MYBPC3, CASP9, RUNDC3A, BICDL2, MIIP, SON, TRIM17, HEATR3, OSBPL5, NCOR1, CACNA1C, UBE2O, GANAB, SH3RF3, SH3RF1, RPL34, TRA2A, TRA2B, ARHGEF17, SLC20A2, RPL27A, SACK1B,
MAP9, IQGAP2, TAF15, RPL28, APOBEC3B, PHF14, PTPDC1, TNFRSF11A, PDE4A, PDE4B, PDE4C, CDC42BPA, ALKBH5, DLC1, SRSF2, PIGB, MICAL3, PPP2R5D, MAPKAP1, DEPDC5, S1PR1, TFE3, TFEB, EXOC3L4, PDE4D,
CAMKK1, PRKD3, DUOX1, STK10, RARG, SYN1, GABRB3, RGS18, GRIN1, GTSE1, RSBN1, PRKD1, TMEM131, RUBCN, SLK, SLA, RAPGEF2, RIF1, DOCK8, DOCK5, PPHLN1, CDCA2, DST, LYL1, ARHGAP23,
MARCKS, PFKFB3, PFKFB2, SETD2, SSH3, PRDM2, LARP4B, RASSF1, CDK18, CDK13, CDK17, SUCO, ZFC3H1, MAP4K2, MORC3, CLK3, ASH1L, INCENP, CEP170, KCNH2, PPP1R12A, GPR174, MAP4K1, MAP4K3, DDX20
